Organism: Homo sapiens
Source: Probes & Drugs

Targets (4):
- CSNK1D (casein kinase 1 delta): inhibitor; biochemical pActivity 6.31
- CSNK1E (casein kinase 1 epsilon): inhibitor; biochemical pActivity 5.73
- MAPK14 (mitogen-activated protein kinase 14): inhibitor; biochemical pActivity 6.37
- MAPKAPK2 (MAPK activated protein kinase 2): inhibitor; biochemical pActivity 6.94

Compound: SB-245391
